Organism: Canis lupus familiaris
Source: Gene Ontology annotations
Aspect: molecular function
Evidence codes: IBA biological aspect of ancestor; IEA electronic annotation

Genes annotated directly (1):
- PFAS: enables, IEA; IBA

GO term: phosphoribosylformylglycinamidine synthase activity
Catalysis of the reaction: N(2)-formyl-N(1)-(5-phospho-D-ribosyl)glycinamide + L-glutamine + ATP + H2O = 2-(formamido)-N(1)-(5-phospho-D-ribosyl)acetamidine + L-glutamate + ADP + 2 H+ + phosphate.
Identifier: GO:0004642
Parent terms: is a carbon-nitrogen ligase activity, with glutamine as amido-N-donor
